Organism: Danio rerio
Source: Alliance of Genome Resources disease annotations
Evidence codes: IEA electronic annotation

Associated genes (5):
- vwf: implicated via orthology, IEA based on VWF (Hsa), Vwf (Mmu) | marker via orthology, IEA based on VWF (Hsa)
- itga2.2 (integrin subunit alpha 2, tandem duplicate 2): implicated via orthology, IEA based on ITGA2 (Hsa)
- itga2b (integrin subunit alpha 2b): implicated via orthology, IEA based on ITGA2B (Hsa)
- f8 (coagulation factor VIII, procoagulant component): marker via orthology, IEA based on F8 (Hsa)
- itga2.3 (integrin, alpha 2 (CD49B, alpha 2 subunit of VLA-2 receptor), tandem duplicate 3): implicated via orthology, IEA based on ITGA2 (Hsa)

Disease: von Willebrand's disease 2
A von Willebrand's disease characterized by qualitative but not quantitative abnormalities of the VWF protein that has material basis in mutation in the VWF gene which maps to chromosome 12p13.
Identifier: DOID:0060574
Synonyms: type IIA von Willebrand disease; Type IIB von Willebrand Disease; Type IIM von Willebrand Disease; Type IIN von Willebrand Disease; Type II von Willebrand Disease; Von Willebrand disease II
Parent terms: is a von Willebrand's disease
